# glucokinase activity

Organism: Escherichia coli K-12
Source: Gene Ontology annotations
Aspect: molecular function
Evidence codes: EXP inferred from experiment; IBA biological aspect of ancestor; IDA direct assay; IEA electronic annotation

Catalysis of the reaction: ATP + D-glucose = ADP + D-glucose-6-phosphate.

Genes annotated directly (2):
- alsK (D-allose kinase): enables, IDA PMID:16086580
- glk (glucokinase): enables, IDA PMID:17307338; EXP PMID:9023215; IEA; IBA

Identifier: GO:0004340
Parent terms: is a hexokinase activity
